# positive regulation of chemokine (C-X-C motif) ligand 2 production

Organism: Macaca mulatta
Source: Gene Ontology annotations
Aspect: biological process
Evidence codes: IBA biological aspect of ancestor; IEA electronic annotation

Any process that activates or increases the frequency, rate or extent of chemokine (C-X-C motif) ligand 2 production.

Genes annotated directly (1):
- TIRAP (TIR domain containing adaptor protein): involved in, IBA

Genes annotated directly: involved in, IEA (5):
- CD74 (CD74 molecule)
- LPL (lipoprotein lipase)
- TGFB1 (transforming growth factor beta 1)
- TLR4 (toll like receptor 4)
- TNF (tumor necrosis factor)

Identifier: GO:2000343
Synonyms: positive regulation of CCL2 secretion; positive regulation of CXCL2 production; positive regulation of MIP-2 production; positive regulation of MIP2 production; positive regulation of SCYB2 production
Parent terms: is a positive regulation of chemokine production; is a regulation of chemokine (C-X-C motif) ligand 2 production
Regulates: positively regulates chemokine (C-X-C motif) ligand 2 production
